Organism: Mus musculus (genes given as human orthologs)
Source: Harmonizome dataset MPO Gene-Phenotype Associations
Set type: phenotype
Association: gene-phenotype associations from phenotyping studies of knockout mice
Measurement: association by various assays depending on phenotype

Genes (30):
- AGPAT2 (1-acylglycerol-3-phosphate O-acyltransferase 2)
- BMP5 (bone morphogenetic protein 5)
- BMP8A (bone morphogenetic protein 8a)
- CCR1 (C-C motif chemokine receptor 1)
- CEBPB (CCAAT enhancer binding protein beta)
- CLEC4D (C-type lectin domain family 4 member D)
- CTSV (cathepsin V)
- CYBB (cytochrome b-245 beta chain)
- ESR1 (estrogen receptor 1)
- HR (HR lysine demethylase and nuclear receptor corepressor)
- IL13 (interleukin 13)
- IL1RN (interleukin 1 receptor antagonist)
- IL21R (interleukin 21 receptor)
- IL23A (interleukin 23 subunit alpha)
- IL31RA (interleukin 31 receptor A)
- IL33R (interleukin 33 receptor)
- IL4 (interleukin 4)
- IL4R (interleukin 4 receptor)
- IL5 (interleukin 5)
- IL9 (interleukin 9)
- MFGE8 (milk fat globule EGF and factor V/VIII domain containing)
- NCF1 (neutrophil cytosolic factor 1)
- OMA1 (OMA1 zinc metallopeptidase)
- RC3H1 (ring finger and CCCH-type domains 1)
- RGS16 (regulator of G protein signaling 16)
- SCD (stearoyl-CoA desaturase)
- SPP1 (secreted phosphoprotein 1)
- TNFRSF1A (TNF receptor superfamily member 1A)
- TPX2 (TPX2 microtubule nucleation factor)
- ZC3H12A (zinc finger CCCH-type containing 12A)

Set: granulomatous inflammation
chronic inflammation resulting from the failure of the acute inflammatory response and persistence of the injurious agent; characterized by a central area of macrophages, often fused into giant cells, and surrounded by T cells (Mammalian Phenotype Ontology, MP_0002500)
Link: http://www.informatics.jax.org/searches/Phat.cgi?id=MP:0002500
